GO term: protein-DNA complex assembly
Species: Danio rerio
Database: Gene Ontology annotations
Description: The aggregation, arrangement and bonding together of proteins and DNA molecules to form a protein-DNA complex.
Identifier: GO:0065004
Synonyms: DNA-protein complex assembly
Parent terms: is a protein-containing complex assembly; is a protein-DNA complex organization
Child terms with annotated genes: DNA recombinase assembly (1); nucleotide-excision repair, preincision complex assembly (1); nucleosome assembly (25); transcription preinitiation complex assembly (11); DNA replication preinitiation complex assembly (2)
Aspect: biological process
Evidence codes: IPI physical interaction

Genes annotated directly (2):
- rag1 (recombination activating 1): acts upstream of or within, IPI with rag1, rag2 PMID:26548953
- rag2 (recombination activating gene 2): acts upstream of or within, IPI with rag1, rag2 PMID:26548953

Further genes annotated to more specific terms (40):
- bdp1 (BDP1 general transcription factor IIIB subunit)
- brf1b (BRF1 general transcription factor IIIB subunit b)
- brf2 (BRF2 general transcription factor IIIB subunit)
- cdc45 (CDC45 cell division cycle 45 homolog (S. cerevisiae))
- cdt1 (chromatin licensing and DNA replication factor 1)
- chaf1a (chromatin assembly factor 1, subunit A (p150))
- chaf1b (chromatin assembly factor 1, subunit B)
- gtf2h5 (general transcription factor IIH subunit 5)
- h1l1 (H1 linker histone-like 1)
- hist2h3c (histone cluster 2, H3c)
- hist2h3ca1 (histone 2, H3ca1)
- histh1l3 (histone H1 like 3)
- hp1bp3 (heterochromatin protein 1, binding protein 3)
- kat6a (lysine acetyltransferase 6A)
- kat6b (lysine acetyltransferase 6B)
- macroh2a1 (macroH2A.1 histone)
- naa60 (N-alpha-acetyltransferase 60, NatF catalytic subunit)
- nap1l1 (nucleosome assembly protein 1-like 1)
- nap1l4a (nucleosome assembly protein 1-like 4a)
- nap1l4b (nucleosome assembly protein 1-like 4b)
- rad52 (RAD52 homolog, DNA repair protein)
- sart3 (spliceosome associated factor 3, U4/U6 recycling protein)
- shprh (SNF2 histone linker PHD RING helicase)
- si:ch1073-159d7.5 (si:ch1073-159d7.5)
- si:ch211-103n10.5 (si:ch211-103n10.5)
- si:ch211-113a14.18 (si:ch211-113a14.18)
- si:ch211-113a14.24 (si:ch211-113a14.24)
- si:ch73-368j24.11 (si:ch73-368j24.11)
- si:ch73-368j24.12 (si:ch73-368j24.12)
- si:dkey-23a13.17 (si:dkey-23a13.17)
- spty2d1 (SPT2 chromatin protein domain containing 1)
- taf1 (TAF1 RNA polymerase II, TATA box binding protein (TBP)-associated factor)
- taf1b (TATA box binding protein (Tbp)-associated factor, RNA polymerase I, B)
- taf1c (TATA-box binding protein associated factor, RNA polymerase I subunit C)
- taf2 (TAF2 RNA polymerase II, TATA box binding protein (TBP)-associated factor)
- taf6l (TAF6-like RNA polymerase II, p300/CBP-associated factor (PCAF)-associated factor)
- taf9 (TAF9 RNA polymerase II, TATA box binding protein (TBP)-associated factor)
- ubtf (upstream binding transcription factor)
- zgc:110216 (zgc:110216)
- zgc:162472 (zgc:162472)
